Organism: Schizosaccharomyces pombe
Source: Gene Ontology annotations
Aspect: molecular function
Evidence codes: EXP inferred from experiment; IBA biological aspect of ancestor; IDA direct assay; IEA electronic annotation; IMP mutant phenotype; IPI physical interaction; TAS traceable author statement

Genes annotated directly (37):
- hht1 (histone H3 h3.1): enables, EXP (has input chp1; part of heterochromatin formation) PMID:19362535; EXP (has input swi6; part of heterochromatin formation) PMID:19362535; EXP (has input chp1; part of pericentric heterochromatin formation) PMID:20299449; EXP (has input chp2; part of pericentric heterochromatin formation) PMID:20299449; 5 more
- cbp1 (ARS-binding protein Cbp1): enables, EXP (has input mat1-Mc; part of gene conversion at mating-type locus) PMID:22042869
- hht2 (histone H3 h3.2): enables, EXP (has input chp1; part of heterochromatin formation) PMID:19362535; EXP (has input swi6; part of heterochromatin formation) PMID:19362535; EXP (has input chp1; part of pericentric heterochromatin formation) PMID:20299449; EXP (has input chp2; part of pericentric heterochromatin formation) PMID:20299449; 5 more
- hhf1 (histone H4 h4.1): enables, IDA (has input pdp1) PMID:22150589
- bdf1 (Swr1 complex bromodomain subunit Bdf1): enables, EXP (has input mug135; part of meiotic drive) PMID:39485795; IEA
- nse5 (Smc5-6 complex non-SMC subunit Nse5): enables, EXP (happens during DNA damage response; has input Smc5-Smc6 complex; occurs in site of double-strand break; part of double-strand break repair) PMID:30348841
- bdf2 (bromodomain-containing protein): enables, IEA
- rpb1 (DNA-directed RNA polymerase II subunit Rpb1): enables, EXP (has input pct1; occurs in chromatin; part of 7-methylguanosine mRNA capping) PMID:11387325; EXP (has input ceg1; occurs in chromatin; part of 7-methylguanosine mRNA capping) PMID:11387325; EXP (has input set2; part of transcription elongation-coupled chromatin remodeling) PMID:16087749; TAS (has input set1; part of transcription elongation-coupled chromatin remodeling) PMID:16087749; 9 more
- htb1 (histone H2B Htb1): enables, EXP (has input wdr70; part of double-strand break repair via homologous recombination) PMID:27098497
- hhf3 (histone H4 h4.3): enables, IDA (has input pdp1) PMID:22150589
- mis19 (protein Mis19): contributes to, EXP (has input cnp1) PMID:24774534
- nbs1 (Mre11 complex BRCT domain subunit Nbs1): enables, EXP (has input ctp1; occurs in site of double-strand break; part of double-strand break repair) PMID:19804755; IDA PMID:19804756
- rad4 (BRCT domain protein Rad4): enables, IBA
- hta2 (histone H2A beta): enables, IMP (happens during meiosis I cell cycle phase; has input sgo2; occurs in inner kinetochore; part of homologous chromosome segregation) PMID:19965387; IMP (happens during meiosis I cell cycle phase; has input sgo1; occurs in inner kinetochore; part of meiotic centromeric cohesion protection in anaphase I) PMID:19965387; IMP (has input crb2; occurs in chromatin; part of mitotic G2 DNA damage checkpoint signaling) PMID:20679485; EXP (happens during DNA damage response; has input brc1; occurs in site of double-strand break; part of double-strand break repair) PMID:30348841; 1 more
- sgo1 (shugoshin Sgo1): enables, EXP (happens during meiotic anaphase I; has input paa1; has input ppa2; has input par1; occurs in inner kinetochore) PMID:16541024
- ers1 (RNA-silencing factor Ers1): enables, EXP (has input hrr1; part of siRNA-mediated pericentric heterochromatin formation) PMID:22474355
- hta1 (histone H2A alpha): enables, IMP (happens during meiosis I cell cycle phase; has input sgo2; occurs in inner kinetochore; part of meiotic centromeric cohesion protection in anaphase I) PMID:19965387; IMP (happens during meiosis I cell cycle phase; has input sgo1; occurs in inner kinetochore; part of meiotic centromeric cohesion protection in anaphase I) PMID:19965387; IMP (has input crb2; occurs in chromatin; part of mitotic G2 DNA damage checkpoint signaling) PMID:20679485; IPI with hta1 (has input mdb1; occurs in site of double-strand break) PMID:24806815; 2 more
- rif1 (telomere length regulator Rif1): enables, EXP (has input dis2; occurs in chromosome, telomeric region) PMID:24656819; EXP (has input sds21; occurs in chromosome, telomeric region) PMID:24656819
- tra1 (SAGA complex, phosphatidylinositol pseudokinase subunit Tra1): enables, EXP PMID:31748520
- swi6 (heterochromatin (HP1) family chromodomain protein Swi6): enables, IPI with psc3 (occurs in pericentric heterochromatin) PMID:11780129; EXP (has input epe1) PMID:16762840; EXP (has input epe1) PMID:17449867; IPI with sgo1 (happens during meiotic anaphase I; has input sgo1; occurs in chromosome, centromeric region; part of meiotic centromeric cohesion protection in anaphase I) PMID:18716626; 2 more
- mis16 (histone H4 chaperone, CENP-A recruiting complex CENP-A chaperone Mis16): contributes to, EXP (has input cnp1) PMID:24774534
- pds5 (sister chromatid cohesion factor Pds5): enables, IPI with hrk1 (happens during mitotic M phase; has input hrk1; occurs in pericentric heterochromatin; part of attachment of meiotic spindle microtubules to meiosis II kinetochore) PMID:28343969; IPI with eso1 (happens during mitotic interphase; has input eso1; part of establishment of mitotic sister chromatid cohesion) PMID:28343969; IPI with wpl1 PMID:28343969; IPI with sor1 (part of mitotic sister chromatid cohesion) PMID:38830897
- spt5 (DSIF transcription elongation factor complex subunit Spt5): enables, IDA (has input ceg1) PMID:24939935
- uap2 (U2 snRNP-associated protein Uap2): enables, IBA
- pin1 (peptidyl-prolyl cis-trans isomerase Pin1): enables, IPI with sty1 (happens during cellular response to oxidative stress; has input PR:000027505; part of positive regulation of transcription initiation by RNA polymerase II) PMID:33410907; IPI with ssu72 (happens during cellular response to oxidative stress; part of positive regulation of transcription initiation by RNA polymerase II) PMID:33410907
- mis18 (kinetochore protein Mis18): contributes to, EXP (has input cnp1) PMID:24774534
- rad17 (RFC-like checkpoint protein Rad17): enables, IBA
- snf21 (RSC-type complex ATPase Snf21): enables, EXP (has input ssl3; part of mitotic sister chromatid cohesion) PMID:32277274; IEA
- cdc18 (MCM loader): enables, IPI with rad26 PMID:17531813; IPI with rad3 PMID:17531813
- brc1 (BRCT domain protein Brc1): enables, EXP (happens during DNA damage response; has input nse6; occurs in site of double-strand break; part of double-strand break repair) PMID:30348841
- sgo2 (shugoshin Sgo2): enables, IPI with bir1 PMID:20739936
- crb2 (DNA repair protein): enables, IPI with chk1 (has input chk1; part of mitotic G2 DNA damage checkpoint signaling) PMID:22792081
- atf1 (Atf-CREB family transcription factor Atf1): enables, IMP (has input clr3; part of silent mating-type cassette heterochromatin formation) PMID:16246721
- hht3 (histone H3 h3.3): enables, EXP (has input chp1; part of heterochromatin formation) PMID:19362535; EXP (has input swi6; part of heterochromatin formation) PMID:19362535; EXP (has input chp1; part of pericentric heterochromatin formation) PMID:20299449; EXP (has input chp2; part of pericentric heterochromatin formation) PMID:20299449; 5 more
- nse6 (Smc5-6 complex non-SMC subunit Nse6): enables, EXP (happens during DNA damage response; has input Smc5-Smc6 complex; occurs in site of double-strand break; part of double-strand break repair) PMID:30348841
- hhf2 (histone H4 h4.2): enables, IDA (has input pdp1) PMID:22150589
- cnp20 (centromere receptor protein cnp20): enables, EXP (happens during mitotic M phase; has input ndc80; occurs in chromosome, centromeric region; part of kinetochore assembly) PMID:34810257; EXP (happens during mitotic interphase; has input ccp1; occurs in chromosome, centromeric region) PMID:34810257

Further genes annotated to more specific terms (11):
pdp3, set3, swd3, chp2, png2, chp1, sgf29, pdp1, png1, clr4, nto1

GO term: chromatin-protein adaptor activity
An adaptor activity that brings together a protein and a region of the chromatin, such as a nucleosome, to establish or maintain the chromatin localization of the protein, or the complex to which it belongs.
Identifier: GO:0140463
Synonyms: chromatin adaptor; chromatin adaptor activity; chromatin receptor; chromatin-protein adaptor; protein-chromatin adaptor activity
Parent terms: is a protein-macromolecule adaptor activity
Child terms with annotated genes: histone reader activity (14)
